# Neuromyelitis Optica

Organism: Homo sapiens
Source: Enrichr library DisGeNET
Set type: genes associated with a disease
Resource: https://www.disgenet.org

Genes (43):
ABCG2 AQP1 AQP4 ATG5 CD163 CD19 CD40 CD58 CD59 CD68 CH25H CSF2 CYP7A1 FCGR3A FCRL3 FUT4 GFAP HLA-DPB1 HLA-DQA1 HLA-DQB1 HLA-DRB1 HMGB1 IFI30 IFNAR2 IFNB1
IL10 IL6 IRF8 LAMC2 MBP MIP MMP9 MOG NFKB1 OAP OPA1 PTPN22 RASL12 RBM45 S100B SLC1A2 SPP1 TNFRSF1A
